microRNA set: protein neddylation (GO:0045116)
Species: Homo sapiens
Database: miEAA, GO Annotations indirect mature

microRNAs (311):
hsa-miR-6763-5p, hsa-miR-548c-3p, hsa-miR-4707-5p, hsa-miR-361-5p, hsa-miR-4474-5p, hsa-miR-6732-5p, hsa-miR-5580-3p, hsa-miR-3942-3p, hsa-miR-6856-5p, hsa-miR-335-5p, hsa-miR-3910, hsa-miR-466, hsa-miR-5685, hsa-miR-3922-5p, hsa-miR-26b-5p, hsa-miR-769-3p, hsa-miR-16-1-3p, hsa-miR-6735-5p, hsa-miR-624-3p, hsa-miR-7150, hsa-miR-450b-3p, hsa-miR-7703, hsa-miR-616-5p, hsa-miR-301b-3p, hsa-miR-3149,
hsa-miR-6864-3p, hsa-miR-4664-5p, hsa-miR-6516-5p, hsa-miR-219b-5p, hsa-miR-191-5p, hsa-let-7e-3p, hsa-miR-5688, hsa-miR-6865-3p, hsa-miR-1225-3p, hsa-miR-7853-5p, hsa-miR-1276, hsa-miR-8053, hsa-miR-3665, hsa-miR-4736, hsa-miR-302a-5p, hsa-miR-6778-3p, hsa-miR-6831-5p, hsa-miR-876-3p, hsa-miR-657, hsa-miR-30d-5p, hsa-miR-146a-5p, hsa-miR-93-5p, hsa-miR-455-3p, hsa-miR-188-3p, hsa-miR-1283,
hsa-miR-4701-5p, hsa-miR-125a-3p, hsa-miR-548bb-3p, hsa-miR-6763-3p, hsa-miR-548d-3p, hsa-miR-6083, hsa-miR-3190-5p, hsa-miR-454-3p, hsa-miR-301a-3p, hsa-miR-328-3p, hsa-miR-3927-3p, hsa-miR-3163, hsa-miR-569, hsa-miR-1233-3p, hsa-miR-5187-3p, hsa-miR-410-3p, hsa-miR-27b-3p, hsa-miR-4690-3p, hsa-miR-4728-5p, hsa-miR-4462, hsa-miR-548h-3p, hsa-miR-3714, hsa-miR-6840-3p, hsa-miR-300, hsa-miR-3672,
hsa-miR-6843-3p, hsa-miR-519d-3p, hsa-miR-583, hsa-miR-642a-5p, hsa-miR-6879-5p, hsa-miR-378a-5p, hsa-miR-4451, hsa-miR-6855-3p, hsa-miR-92a-3p, hsa-miR-7977, hsa-miR-3614-5p, hsa-miR-130b-3p, hsa-miR-4306, hsa-miR-509-3-5p, hsa-miR-17-5p, hsa-miR-6842-5p, hsa-miR-132-5p, hsa-miR-4436b-3p, hsa-miR-7110-5p, hsa-miR-615-3p, hsa-miR-3122, hsa-miR-484, hsa-miR-4644, hsa-miR-4796-5p, hsa-miR-192-5p,
hsa-miR-202-5p, hsa-miR-514a-3p, hsa-miR-4433b-5p, hsa-miR-3123, hsa-miR-4418, hsa-miR-513c-3p, hsa-miR-3150a-3p, hsa-miR-665, hsa-miR-1226-5p, hsa-miR-6807-5p, hsa-miR-30e-5p, hsa-miR-185-5p, hsa-miR-605-5p, hsa-miR-7843-5p, hsa-miR-30c-5p, hsa-miR-371b-5p, hsa-miR-106b-5p, hsa-miR-299-5p, hsa-miR-144-3p, hsa-miR-668-5p, hsa-miR-6721-5p, hsa-miR-4531, hsa-miR-382-5p, hsa-miR-656-5p, hsa-miR-629-5p,
hsa-miR-5587-3p, hsa-miR-4763-3p, hsa-miR-4756-3p, hsa-miR-4789-5p, hsa-miR-152-3p, hsa-miR-5197-5p, hsa-miR-3136-5p, hsa-miR-548z, hsa-let-7i-5p, hsa-miR-329-3p, hsa-miR-423-5p, hsa-miR-1205, hsa-miR-4696, hsa-miR-4789-3p, hsa-miR-149-3p, hsa-miR-514b-3p, hsa-miR-6851-5p, hsa-miR-373-5p, hsa-miR-6790-3p, hsa-miR-425-5p, hsa-miR-766-5p, hsa-miR-541-5p, hsa-miR-5680, hsa-miR-381-3p, hsa-miR-3926,
hsa-miR-7-1-3p, hsa-miR-511-3p, hsa-miR-30a-3p, hsa-miR-1-3p, hsa-miR-491-5p, hsa-miR-6734-5p, hsa-miR-4513, hsa-miR-4722-5p, hsa-miR-4439, hsa-miR-6134, hsa-miR-1343-5p, hsa-miR-1306-5p, hsa-miR-4709-5p, hsa-miR-6851-3p, hsa-miR-7106-5p, hsa-miR-4485-5p, hsa-miR-149-5p, hsa-miR-2113, hsa-miR-7158-3p, hsa-miR-483-3p, hsa-miR-133a-5p, hsa-miR-640, hsa-miR-3913-5p, hsa-miR-6857-3p, hsa-miR-136-3p,
hsa-miR-4311, hsa-let-7c-5p, hsa-miR-6848-3p, hsa-miR-5009-3p, hsa-miR-30b-5p, hsa-miR-7-2-3p, hsa-miR-939-5p, hsa-miR-1281, hsa-miR-30a-5p, hsa-miR-6875-3p, hsa-miR-1224-3p, hsa-let-7f-5p, hsa-miR-556-3p, hsa-miR-5100, hsa-miR-4282, hsa-miR-1250-3p, hsa-miR-6832-5p, hsa-miR-196a-5p, hsa-miR-450a-1-3p, hsa-miR-620, hsa-miR-194-5p, hsa-miR-6785-5p, hsa-miR-372-5p, hsa-miR-887-5p, hsa-miR-25-3p,
hsa-miR-190a-3p, hsa-miR-18a-5p, hsa-miR-548ac, hsa-miR-5011-5p, hsa-miR-129-1-3p, hsa-miR-448, hsa-miR-2053, hsa-miR-8485, hsa-miR-4295, hsa-miR-371a-5p, hsa-miR-181a-5p, hsa-miR-129-5p, hsa-miR-196b-5p, hsa-miR-3919, hsa-miR-1228-3p, hsa-miR-130a-3p, hsa-miR-155-5p, hsa-miR-3690, hsa-miR-6835-3p, hsa-miR-764, hsa-miR-5187-5p, hsa-miR-548s, hsa-miR-331-3p, hsa-miR-4632-5p, hsa-miR-6825-5p,
hsa-miR-30e-3p, hsa-miR-4643, hsa-miR-6849-3p, hsa-miR-27a-3p, hsa-miR-769-5p, hsa-miR-3646, hsa-miR-215-5p, hsa-miR-342-5p, hsa-miR-1252-3p, hsa-miR-324-5p, hsa-miR-6883-5p, hsa-miR-6747-3p, hsa-miR-6831-3p, hsa-miR-5192, hsa-miR-16-5p, hsa-miR-1234-3p, hsa-miR-148b-3p, hsa-miR-105-5p, hsa-miR-6513-5p, hsa-miR-19a-3p, hsa-miR-4693-3p, hsa-miR-3606-3p, hsa-miR-7847-3p, hsa-miR-3689d, hsa-miR-6821-3p,
hsa-miR-6752-5p, hsa-miR-423-3p, hsa-miR-148a-3p, hsa-miR-3152-3p, hsa-miR-1277-5p, hsa-miR-20b-5p, hsa-miR-30d-3p, hsa-miR-129-2-3p, hsa-miR-6773-5p, hsa-miR-6892-3p, hsa-miR-10b-5p, hsa-miR-298, hsa-miR-3663-5p, hsa-let-7b-5p, hsa-miR-153-5p, hsa-miR-3616-3p, hsa-miR-495-3p, hsa-miR-20a-5p, hsa-miR-124-3p, hsa-miR-3934-5p, hsa-miR-3658, hsa-miR-6890-3p, hsa-miR-6834-5p, hsa-miR-223-5p, hsa-miR-92a-2-5p,
hsa-miR-375-3p, hsa-miR-7852-3p, hsa-miR-3175, hsa-miR-491-3p, hsa-miR-218-5p, hsa-miR-4786-5p, hsa-miR-3116, hsa-miR-7107-5p, hsa-miR-2276-5p, hsa-miR-296-5p, hsa-miR-362-3p, hsa-miR-107, hsa-miR-4668-3p, hsa-miR-19b-3p, hsa-miR-4286, hsa-miR-1270, hsa-miR-1910-3p, hsa-miR-24-3p, hsa-miR-4433a-3p, hsa-miR-6511a-5p, hsa-miR-6758-5p, hsa-miR-320e, hsa-miR-513a-3p, hsa-miR-383-3p, hsa-miR-5089-5p,
hsa-miR-1303, hsa-miR-539-5p, hsa-miR-509-5p, hsa-miR-3678-3p, hsa-miR-1207-5p, hsa-miR-6728-5p, hsa-miR-6724-5p, hsa-miR-586, hsa-miR-2467-3p, hsa-miR-4254, hsa-miR-3666
